# ZBTB22 (zinc finger and BTB domain containing 22)

Organism: Homo sapiens
Source: ChEA3 tissue library, lymphatic
Content: genes co-expressed with the factor in samples of this tissue

Co-expressed genes (300):
STK11, FOXO4, SMARCD2, AKAP8L, RETREG2, BTBD2, ADD1, EGLN2, CSNK1G2, SH3GLB2, MAF1, RSAD1, GNL1, GTPBP6, SLC12A9, CACTIN, ANAPC2, DGKQ, USF2, MINK1, PACS2, PRKCZ, TAF6L, PKN1, ABHD17A,
CTBP1, TRIM65, RXRB, KIAA0930, GRK2, MAN2C1, DCAF8, OGFR, KHNYN, TMEM259, GIGYF1, ARHGEF18, MLLT6, MIB2, KLHL36, RGL2, FLOT2, FIZ1, PIP4K2B, MXD4, FRS3, REXO1, KCTD2, TRIR, SH2B1,
PWWP2B, USF1, HDAC5, BAP1, RPS17, MKNK2, MAP3K11, RNF220, PIM3, BRF1, BAG6, TPRG1L, RNF10, MAP2K2, ATXN7L3, ENTR1, PPP6R2, IRF2BP1, SF3A2, DCAF15, CARS2, HEXD, FBXO44, PLD2, SNRNP70,
TNFRSF14, PTGES2, CTDSP1, PPP1R16B, ANKRD13D, BTBD6, ADGRB1, SIPA1, ABHD16B, MAGEE1, CBX7, AKAP17A, MIGA2, TUBGCP6, ASXL1, FAM78A, EID2, GDPD3, PCED1A, CDK11B, BRD9, PHRF1, ABTB1, R3HDM4, POFUT2,
ZBTB12, FBRSL1, ATG2A, CDK9, ARHGEF1, SIN3B, DHX38, ZNF837, CCDC9, ACSS1, CCDC88B, DYNLL2, CIRBP, ERF, STAG3L1, EIF3G, TSC22D4, SART1, FCHSD1, PRR14, RFNG, NISCH, FBRS, MTCH1, TNK2,
AC004985.12, MARCHF2, IKBKB, INO80E, SSBP4, DPP7, EML3, MAP3K10, ZXDC, SAP25, ENGASE, TMEM86B, SSU72, TEKTIP1, UBXN6, LEMD2, RABEP2, PPP1R12C, POLRMT, PCP2, ARHGAP45, MBD6, ZNF513, NPEPL1, SELENOO,
PCBP4, NR1H2, HRAS, ARRDC2, VPS4A, ZNF598, ZNF787, CCDC106, LZTR1, SCRIB, KMT2B, SBF1, PBX2, PEX6, CCNL2, ACTR1B, RUSF1, MAPK8IP3, MOB2, RBM15B, NELFB, CDK5RAP3, POLL, DDX51, RPL29,
ARAP1, CAPS, TAOK2, ATP13A1, RASAL3, CAPN10, TAF1C, PPP1R37, PKD1P1, TBKBP1, SETD1A, ZNF853, ATAD3B, HDAC10, FHIP2B, ZC3H18, MAP4K2, LIME1, TMEM129, U2AF2, CHKB, ZFTRAF1, KLF16, SLC35E2B, UNC93B1,
SIDT2, MT-CO1, ARFGAP1, STRN4, SLC38A10, CARMIL2, ZNF784, MBD3, EHBP1L1, FLYWCH1, PARP10, TNK1, AMDHD2, OPRL1, MOGS, PIEZO1, FBXW4, DVL1, SGSM2, SENP3, TP53I11, RP11-2C24.9, FAM193B, PHETA1, KDM4B,
CTB-50L17.10, STX5, TMUB1, SAP30L, SLC66A2, DUS1L, STK40, PGAP6, SEPTIN9, MYPOP, STK25, INPPL1, JADE2, LSM14B, SIRT7, SCRN2, PHF2, ARRDC1, CMPK1, HIP1R, MYLIP, RP4-816N1.8, RAB11B, WASH6P, TSR3,
UBP1, PIANP, LRRC47, HCG4, GORASP1, TMEM203, TRAPPC14, WASH7P, GMIP, WIPI2, TRIM74, CYBA, AC006449.1, AC006449.2, SLC25A28, LRCH4, ZNF783, RING1, KIFC2, SPG21, PCMTD2, HLA-F, ZNF251, AC012314.1, AC012314.2,
AC012314.3, AC012314.4, AC012314.5, AC012314.6, JUND, DUSP22, AHSA2P, AGER, EMD, ZFP36L2, CHMP4B, RPS6KA4, NADK, MPND, FASTK, NPIPA1, GSDMD, ZNF672, STX10, IGSF8, ZGLP1, UAP1L1, CYTH2, TMC8, GMEB2
